Gene set: TG(18:1(9Z)/22:1(13Z)/22:2(13Z,16Z))
Species: Homo sapiens
Database: Harmonizome dataset HMDB Metabolites of Enzymes
Link: http://www.hmdb.ca/metabolites/HMDB49971
Set type: metabolite
Association: protein-metabolite associations by manual literature curation
Measurement: association by literature curation

Genes (34):
APOA1, APOA4, APOA5, APOB, APOC3, APOE, CD36, CEL, CES1, CETP, CPT1A, CPT1B, CPT2, DGAT1, DGAT2, LIPA, LIPC, LIPE, LIPF, LIPG, LPL, MGLL, MOGAT1, MOGAT2, MOGAT3,
MTTP, P4HB, PLB1, PNLIP, PNLIPRP1, PNLIPRP2, PNPLA3, PNPLA4, SLC27A1
